Organism: Arabidopsis thaliana
Source: Gene Ontology annotations
Aspect: biological process
Evidence codes: IBA biological aspect of ancestor

Genes annotated directly: involved in, IBA (18):
MUM2 BGAL15 BGAL11 BGAL16 AT2G04060 BGAL12 BGAL3 BGAL5 BGAL4 BGAL17 BGAL7 BGAL2 BGAL1 BGAL14 BGAL10 BGAL8 AT2G16730 BGAL9

Further genes annotated to more specific terms (4):
- AT3G01260
- AT5G15140
- AT3G17940
- AT3G47800

GO term: galactose catabolic process
The chemical reactions and pathways resulting in the breakdown of galactose, the aldohexose galacto-hexose.
Identifier: GO:0019388
Synonyms: galactose breakdown; galactose catabolism; galactose degradation
Parent terms: is a galactose metabolic process; is a hexose catabolic process
Child terms with annotated genes: beta-D-galactose catabolic process via UDP-galactose, Leloir pathway (4)
